hsa-miR-218-2-3p
Homo sapiens, DIANA-TarBase v9

Targets supported by HITS-CLIP (227):
RNF144A, TTL, KHDC4, IPO9, AKAP12, MMS19, RAB6B, HTT, GTF2I, PCDH1, SBDS, SAMD4A, PPM1E, NUP133, ACTR3, ZUP1, HDGFL3, RALGPS1, LRIG2, DGCR2, DOCK4, SYBU, ATF7IP, BFAR, SKIL,
ADD2, MED13L, EDC3, CDK14, PTPN4, COL4A5, EPHB1, ENSG00000285854, ARHGAP35, ATRN, H2BC14, SNRNP200, PJA2, LSM3, CELF1, AUTS2, ROBO1, SDC3, ENSG00000198211, USP38, MAP2, NISCH, NIN, TBL1XR1, FUBP1,
AKIP1, NFIB, UROD, MARCHF7, GPBP1, ATRNL1, TTC7B, AP1G1, ABCB8, TUBA1A, UBAC1, THOC2, CAMTA1, SYT4, UQCRC2, SLIT1, IGFBPL1, USP1, NNAT, ARPC1A, BRD4, PNRC2, NVL, CTNND1, FEM1B,
TANC2, PRPF8, AHCTF1, CDC27, DR1, TMSB4X, PITPNA, KMT2C, ANK2, LTN1, INSM1, KDM1A, DPYSL2, KLHL24, HS3ST2, HNRNPA2B1, XRCC5, RERE, ENSG00000271949, GATAD2A, HMGCS1, SEMA3C, CREBBP, TAOK1, AK1,
DNAJA1, ZNF286A-TBC1D26, PDE3B, NUTF2, NDUFC2, MCU, CLGN, FOXO3, SRGAP1, MAP4K4, LONRF1, NCOR1, EIF5, DYM, OLFM1, AGO2, KLF7, POLR3E, LRIG1, ZMIZ1, CLTC, CTR9, TRIM2, HNRNPA3, ZNF148,
KIAA0319, ENC1, SOCS6, EIF3F, ATP2C1, CDH2, LRRN1, ZNF281, DNAJC10, TOGARAM1, LARP1, MAST2, ADGRL3, RETREG2, RANBP1, TUBB3, UBE2K, CCDC6, PDE4DIP, MTMR1, KCTD15, ARHGEF11, ALCAM, CDK12, SESTD1,
STRBP, UBTF, ZNF157, ZNF286A, RING1, UGCG, ATG12, PTPRD, SHOC2, EPHA4, MFHAS1, KAT6B, CLOCK, LRP1, NFX1, PREP, FZD3, SUZ12, UBN2, KDM3B, IDH2, PEG10, BNIP3L, NHLRC2, USP47,
KMT2A, AFDN, COP1, FGFR2, GIGYF2, RASAL2, SATB2, GNB1, TNRC6B, TSLIG3B, ENSG00000275163, UBE2H, WWP2, TMEM209, TUBB, ST6GALNAC6-1, PABPC1, PMVK, HMBOX1, ZC3H18, SKI, KCNJ2, NRIP1, GFM1, TMX2-CTNND1,
DOCK3, RAPGEFL1, ZNF704, TIMM17A, UBXN4, SYT13, LRRC8D, GNAI3, KCNMB2, RAB5A, WDFY3, PPIP5K2, ZMYM3, ELAVL3, CECR2, DYNC1H1, WEE1, EFNB2, UBA1, FEM1C, EAF1, FBXL5, LDLRAD4, PLEKHM3, PPP4R3A,
ENHO, REEP3
